GOBP_PEPTIDYL_TYROSINE_DEPHOSPHORYLATION
Mus musculus, MSigDB 2026.2.Mm, GO biological process

peptidyl-tyrosine dephosphorylation

Exact source: GO:0035335

Members (23):
- Acp4 (acid phosphatase 4)
- Ptpn6 (protein tyrosine phosphatase, non-receptor type 6)
- Ptprz1 (protein tyrosine phosphatase receptor type Z, polypeptide 1)
- Dusp6 (dual specificity phosphatase 6)
- Ubash3b (ubiquitin associated and SH3 domain containing, B)
- Dusp3 (dual specificity phosphatase 3 (vaccinia virus phosphatase VH1-related))
- Ptpn12 (protein tyrosine phosphatase, non-receptor type 12)
- Dusp21 (dual specificity phosphatase 21)
- Ptpn9 (protein tyrosine phosphatase, non-receptor type 9)
- Ptpn1 (protein tyrosine phosphatase, non-receptor type 1)
- Dusp1 (dual specificity phosphatase 1)
- Ptprf (protein tyrosine phosphatase receptor type F)
- Tns2 (tensin 2)
- Ptpn13 (protein tyrosine phosphatase, non-receptor type 13)
- Dusp18 (dual specificity phosphatase 18)
- Ptpn5 (protein tyrosine phosphatase, non-receptor type 5)
- Ptpn11 (protein tyrosine phosphatase, non-receptor type 11)
- Ptprs (protein tyrosine phosphatase receptor type S)
- Dusp7 (dual specificity phosphatase 7)
- Ptprj (protein tyrosine phosphatase receptor type J)
- Ptpn2 (protein tyrosine phosphatase, non-receptor type 2)
- Dusp5 (dual specificity phosphatase 5)
- Epm2a (epilepsy, progressive myoclonic epilepsy, type 2 gene alpha)
